Disease: anauxetic dysplasia 2
Species: Saccharomyces cerevisiae S288C
Database: Alliance of Genome Resources disease annotations
Description: A spondyloepimetaphyseal dysplasia that is has material basis in homozygous or compound heterozygous mutation in the POP1 gene on chromosome 8q22.
Identifier: DOID:0080962
Synonyms: ANXD2; POP1-RELATED CONDITION
Parent terms: is a autosomal recessive disease; is a anauxetic dysplasia
Evidence codes: IEA electronic annotation

Associated genes (1):
- POP1 (ribonuclease P/MRP protein subunit POP1): implicated via orthology, IEA based on POP1 (Hsa)
